# posterior polymorphous corneal dystrophy 4

Organism: Caenorhabditis elegans
Source: Alliance of Genome Resources disease annotations
Evidence codes: IEA electronic annotation

A posterior polymorphous corneal dystrophy that is characterized by an irregular posterior corneal surface with occasional opacities of variable size and shape and that has material basis in heterozygous mutation in the GRHL2 gene on chromosome 8q22.

Associated genes (1):
- grh-1 (GRHL1/CP2 C-terminal domain-containing protein;Grainyhead-like protein 1 homolog;Grh/CP2 DB domain-containing protein): implicated via orthology, IEA based on GRHL2 (Hsa)

Identifier: DOID:0080669
Synonyms: PPCD4
Parent terms: is a autosomal dominant disease; is a posterior polymorphous corneal dystrophy
